ZNF766 (zinc finger protein 766)
Homo sapiens, ChEA3 tissue library, lymphatic

Content: genes co-expressed with the factor in samples of this tissue

Co-expressed genes (300):
ZNF382, ZNF169, FAM227A, ZNF70, GABPB2, ZNF426, ZNF431, AP006285.1, AP006285.2, ZBTB8B, ZNF791, HERC2P8, HERC2P5, FAAP24, GOSR1, ZNF549, ZNF347, C6orf163, SLC35E3, XPNPEP3, FAM161A, RP11-74M13.4, ZNF616, LRTOMT, DFFB,
ZNF708, TAS2R4, ZNF264, OTUD3, TLCD3B, RIC3, VPS53, RP11-2I17.1, GCM1, ZNF397, CFAP54, TRIM72, ASB3, ZNF850, AC009967.3, MAST1, KRABD5, CEP126, ZNF587, FTO, ZNF26, ETFBKMT, ASTN2, METTL16, GUSBP3,
ZNF568, NRDE2, TCEANC2, GEMIN6, ZNF667, ZNF713, CARF, RP11-307A17.2, AC010287.1, RP11-617J18.1, ZNF257, SEH1L, METTL2B, PGBD4, MAK, MGAT4C, CTD-3105H18.14, RP11-1016B18.1, TBC1D32, SLC36A2, CCNB3P1, NUBPL, CDH7, RSPH3, ANKRD36B,
ZFP42, RRP15, EXOSC6, KBTBD12, RIMS2, ZNF253, KPNA5, ZNF814, CIMIP5, SLC15A1, ZNF599, ZNF793, LRRC57, ZNF273, CTD-2206N4.4, ZNF587B, GVQW1, ICA1L, ZFP14, LINC03042, HNRNPA1P54, SACK1F, TRIM73, HYPK, RP11-44F14.1,
HRK, SPATA31G1, RAB3IP, DPYSL5, CHRNA6, TUT4, RNFT2, GDPGP1, GON4L, CFAP74, RP4-673D20.3, ZNF493, KCNH6, ZNF836, MYT1L, TSPAN10, ZNF43, LLNLF-187D8.1, ZC3H8, PGM5P2, KMT5B, ZNF527, RBM15, RP1-296G17.3, C2CD3,
PIAS2, CNKSR2, KLF2P4, LPO, ASB11, ANKLE2, SDHAP3, TBC1D8B, C3orf62, SCN11A, TRMT10B, MREG, APOBEC2, ZNF90P3, PALS2, MTRFR, CELF4, RNF41, RPGRIP1L, SLC52A1, RP11-354K4.1, RP11-293B7.1, PSMA6P1, LRRC10, AMER2,
RP11-347C12.3, MPV17L, MAEL, MED28, ZNF665, TERF1, SMG1P7, STK33, BNIPL, KCNC4, FSIP2, RP11-762H8.2, EYS, DPPA4, CTD-2521M24.4, LPAR4, CYP27C1, HTRA4, ZNF283, GALR1, TMEM266, MAPKAPK5, STRBP, RUNDC1, SPATA31A7,
ZNF268, KCNK12, NANOGP1, ZNF557, SEPTIN7P3, MYO15A, CTD-2331H12.8, TPM3P9, SEZ6, TRPM7, ARID4A, FLVCR1, RSBN1L, PDZD7, AC104057.1, OPRD1, ABHD18, SYNPO2L, SYT12, AGO3, ZNF230, GRID2IP, CICP27, ZNF8, ST8SIA5,
ZBTB8A, MARVELD3, ZNF506, NEDD4, NPAP1, L1TD1, ZNF675, P2RX5-TAX1BP3, ZNF554, RP11-203I2.2, RP11-749H20.3, AP4S1, POMZP3, CTD-2245F17.3, TPH1, GTF2IP11, PIP5KL1, E2F3P2, PPIL6, LRRC37A3, STAG3L2, ZNG1F, MAB21L3, BCL11A, FAM228B,
CEP104, H3P16, STPG1, GRK7, RAD51B, RAD50, HINFP, TMEM45A, LCTL, AP003068.18, CDK5RAP2, PHF14, METTL21A, CCDC30, GTF2IRD1P1, ZNF875, NIM1K, PCDHGB6, KLHL27, TVP23A, ADAMTSL3, LRCH3, ODF2L, SNRNP35, ABHD1,
GGPS1, RP11-820K3.3, AC004980.9, SEC14L6, KIAA2012, CFAP221, AL590235.1, KCNH1, TMEM145, ZNF141, MIPOL1, POLR3DP1, RAD51D, LRAT, YBX1P1, TP53TG5, ERCC6, ERV3-1, GRM6, KIRREL3, C2orf81, CREG2, FNBP1P1, SHISA9, NUP155,
RSRC1, TMEM182, SETD4, CSPG4P12, POU5F1P4, INO80D, XKR9, CABP7, LRRC74B, VWC2, BCL2L14, ZNF714, CYB5R5, HDIP1, CYP20A1, FEM1A, KCNQ2, ADAMTS7P4, RP11-360O19.5, RP11-583F2.1, ZNF556, SMIM18, PCNPP5, CHRNB4, GLB1L3
